# positive regulation of estradiol secretion (GO:2000866)

Organism: Homo sapiens
Source: miEAA, GO Annotations indirect mature

microRNAs (12):
hsa-let-7f-5p, hsa-miR-106a-5p, hsa-miR-127-5p, hsa-miR-146a-5p, hsa-miR-181b-5p, hsa-miR-19b-3p, hsa-miR-299-5p, hsa-miR-335-5p, hsa-miR-378a-3p, hsa-miR-4262, hsa-miR-515-5p, hsa-miR-98-5p
